Organism: Homo sapiens
Source: ChEA3 tissue library, upper GI
Content: genes co-expressed with the factor in samples of this tissue

Co-expressed genes (300):
RNF25 TMEM270 AMDHD1 RP11-618I10.1 EEF1A1P22 ST6GALNAC5 RAB6C ATP8A2P3 SHLD3 RP11-36C20.1 RP11-467I20.3 ZC3H3 TPP2 MRFAP1L1 AC104306.1 RTL6 MTERF2 ZNF423 MTF1 KIRREL3 AFG1L ELP5 RPS7P10 PRKAR2B TM4SF18
TSG101 RP11-10F11.4 ZNF620 RP11-889L3.1 POLRMT DPP3 JSRP1 WT1 AFAP1L1 RP4-800G7.1 GPR137B LRRC75B RP11-475C16.1 FTH1P15 ZNF623 RPL37P6 MDS2 ADAMTS12 ARNT FTSJ3 ATIC DESI2 SYDE1 RPS27P29 COPS4
RIGI RPL36AP29 LRRC42 ATXN2 AC104843.3 SHMT2 RNF146 GNAL EEF1A1P30 FAAP20 CLPP LUC7L2 EIF2S2P4 AP000350.10 ETV4 HNRNPC DNMT3B MTCO1P22 CBLL1 U40455.1 SUB1P4 AC005189.6 FJX1 SUPT16H MTND2P12
ZNF560 SLC25A6 DIDO1 RPS4XP4 MTFR1 MCM2 RP11-761N21.2 CBX2 MAGOHB RP11-51O6.1 GLI3 TBCEL AC090602.2 MCM6 PILRB SIRPB1 RPL7AP8 CYP27A1 NUMB RFC2 CH17-270A2.2 ITGAE RP11-385J1.3 ARHGAP11A STARD7
LONP2 EARS2 GRM7 ANLN IL10RB ATR SLC6A11 TGFBI ZNF142 WDFY1 DCPH1 H4C12 CHCHD2 EXOSC10 FGF18 CIAO2A URGCP TOX RP11-341D18.6 NAT10 MRPL37 AMACR CCT4 CDC25B DDX47
NUDCD2 FNDC10 RP13-1032I1.10 CCDC68 KIF11 HNRNPA1P16 NDUFB10 WNT7B ATP5F1EP2 RPP25 RPL21P3 UBE2A OR4N3P LURAP1L PSME2 EFCC1 XPO1 EIF4H RPL27A CCNB1 HSPE1-MOB4 CSE1L PRPF31 HNRNPR YLPM1
VAV2 FAH DPH2 LIPT1 USP21 HAPLN3 KERA GTF3C6 AURKA BCOR KPNA2 PDK3 CACNA1G HMGB3 SEC61G RPL5P17 HPS3 ITPRID2 ATXN2L KNL1 AHCY AL161905.1 PTMS ARF3 SNRPB
RP11-57G10.1 DLL1 CETN2 BST2 IARS2 FSCN1 TRPM1 ADAMTS20 LAPTM4B MSTO1 PDCD10 MMGT1 PNO1 REM2 RP11-267M23.6 SETP9 PMS2P2 G6PD APOL5 TUT7 FAM86DP DLGAP5 RAB7A PLK1 CYB5B
RAD21 PRELID1 NEK2P4 KIF18A GAR1 ISOC2 HMX1 HOXA2 NSF SLC9A3P2 ZFYVE21 PHF2 SNRNP25 RPL12P10 VAX2 SSTR5 MEAK7 RP11-226L15.1 HOXD11 PPP4C NLE1 CGB7 RP11-137J7.3 RP11-146E13.5 RP5-961K14.1
TEX19 TIMM21 ARHGAP9 HSP90AB1 MTX1LP TPX2 YWHAZP2 SLC25A5P5 RP11-989E6.13 GNB2 HOXD12 MARVELD1 XRCC6P2 RP11-621H8.2 RPS6P25 SORBS3 CTC-308K20.3 CSNK1D COA1 GJA3 EAPP DUSP5P1 RAB5IF IQCJ-SCHIP1 C1QL4
RPL10AP6 PDIA3 AL021546.6 AAR2 KRT8P14 OR2AG2 SLC67A1-AS CCND3 ASNS KRT9 GEMIN8P4 ADAMTS7 EPC2 CNBP RIMKLB AP2S1 RPL7P19 PAX7 LHX3 VOPP1 HAUS1 YBX1P2 EP400P1 ALG1L6P RP11-564C24.1
MRPL11 RP11-262H14.5 RP11-5P18.10 TAS2R38 ANXA2P1 HOXD13 SSU72L5 AC018641.7 IRAK1 EIF3H CDCA2 TIGD3 EIF2S2 EIF5AL1 TOMM34 ULBP3 PARPBP ABHD17AP4 SLC25A5 HNRNPA3P10 ALX4 MYOF KIF4B ARMC10P1 PPIAP11

Transcription factor: GZF1 (GDNF inducible zinc finger protein 1)
